# NONMMUG016738

Organism: Mus musculus
Source: miEAA, NPInter precursor

microRNAs (3):
- mmu-mir-302a
- mmu-mir-374b
- mmu-mir-421
